# Acid Secretion (GO:0046717)

Organism: Homo sapiens
Source: Enrichr library GO Biological Process 2026
Set type: genes annotated to a Gene Ontology biological process
Resource: http://www.geneontology.org/

Genes (9):
ABCB4, SLC22A16, SLC51A, GHRL, DRD3, NHERF1, SLC26A6, SLC51B, UGT1A3
